Organism: Xenopus laevis
Source: Alliance of Genome Resources disease annotations
Evidence codes: IEA electronic annotation

Associated genes (1):
- gemin4.L (gem nuclear organelle associated protein 4 L homeolog): implicated via orthology, IEA based on GEMIN4 (Hsa)

Disease: neurodevelopmental disorder with microcephaly, cataracts, and renal abnormalities
An autosomal recessive intellectual developmental disorder that is characterized by global developmental delay, microcephaly, cataracts, and renal abnormalities and that has material basis in homozygous mutation of the GEMIN4 gene on chromosome 17p13.
Identifier: DOID:0081263
Synonyms: GEMIN4-RELATED CONDITION; NEDMCR; NEDMCR syndrome
Parent terms: is a autosomal recessive intellectual developmental disorder; is a microcephaly; is a kidney disease; is a cataract
